# N-acetyltaurine hydrolase activity

Organism: Xenopus laevis
Source: Gene Ontology annotations
Aspect: molecular function
Evidence codes: IEA electronic annotation; ISS sequence or structural similarity

Catalysis of the reaction: N-acetyltaurine + H2O = acetate + taurine.

Genes annotated directly (1):
- pter.L (phosphotriesterase related L homeolog): enables, ISS; IEA

Identifier: GO:0141215
Parent terms: is a hydrolase activity, acting on ester bonds
